# Ear Inflammation

Organism: Homo sapiens
Source: Enrichr library DisGeNET
Set type: genes associated with a disease
Resource: https://www.disgenet.org

Genes (10):
IL6, CCR2, CCL2, PTX3, SERPINE1, IL23A, IL10, TLR4, TNF, MBL2
